# Dystonia 13

Organism: Homo sapiens
Source: Enrichr library Rare Diseases AutoRIF ARCHS4 Predictions
Set type: genes associated with a disease
Resource: https://amp.pharm.mssm.edu/geneshot/

Genes (200):
DIRAS1, TAOK2, KIAA0513, KCNJ9, SYT1, MAPRE3, ASPNAT, HPCAL4, DLG4, KCNJ4, SPTAN1, TMEM151B, NGEF, NDRG2, TOM1L2, YWHAG, BRSK1, CAMK2A, CAMTA2, FBXL16, VSNL1, ADGRB2, UNC13A, NDRG4, RAPGEF4,
RP5-1187M17.10, GABBR1, SCN1B, NCDN, SLC25A18, CNTNAP1, SBF1, ABR, ADCY1, LMTK3, SLC12A5, NCS1, PRKAR1B, CASKIN1, NPTXR, KCNT1, MINK1, SLC22A17, ADAM11, KCNS1, IGSF8, ATN1, SLC6A7, ARHGEF25, NRXN2,
ATP2B2, CPLX1, SYP, UNC5A, NDFIP1, SNPH, MAP1A, PRKCZ, CA11, TOLLIP, CABP1, PPFIA3, SLC25A23, KLC2, SLC6A1, MAP4, GABRD, ACAP3, DNM1, SNCB, SNAP91, SEPTIN5, SPRYD3, WBP2, EPB41L1,
DCTN1, MAOB, GABARAPL1, PKD1, PI4KA, ATP1A3, THRA, AK5, ATRN, MGAT5B, KIF5A, NAPB, DNAJC6, PPFIA4, NPTX1, MTSS2, DDN, SLC8A2, B3GAT1, KCNC1, ANKRD24, DNAJC5, TUBB4A, FAIM2, FAM163B,
SV2B, PC, CDK5R2, KIF1A, RIMS3, FBXO41, PHYHIP, PHF24, APLP1, TMEM59L, PNMA8B, ABCA2, ATP2B3, NFE2L1, OGDHL, ARHGEF10L, CHRM1, CAMK2B, MAPK8IP2, SLC6A17, AGAP3, SLC17A7, PLEKHM2, KCNA2, KCNQ2,
NRGN, SULT4A1, OLFM1, RUNDC3A, CLIP3, MAP3K10, GAS7, MAPK8IP1, CTIF, RAB6B, GRIN1, SYT7, RASGRF1, SNAP25, STX1B, RAB3A, TMEM63B, PACSIN1, GNAO1, ACO2, KCNC3, AGAP2, IQSEC2, GLUD1, SCAMP5,
PPP2R5B, FBXO2, SLC1A2, CALM3, CEND1, SYNGR1, MEGF8, SYN2, CHN1, GDI1, DNAJB2, IDS, BCL2L2, CLSTN3, COBL, ATP6V0A1, TEF, TPPP, PCDHGC5, DIRAS2, RPH3A, BSN, KCNH3, SPTBN4, PIP5K1C,
AGT, PPP3R1, PDZD4, CAMKK2, KIF3C, CHD5, CCK, YWHAH, HCN2, LYNX1, VAMP2, SYN1, ITPK1, CADM3, ALDH4A1, PSD, PPP2R2C, STX1A, MTURN, STXBP1, LGI3, CPLX2, RAP1GAP, CDC42BPB, FAM168A
